# regulation of vascular endothelial growth factor signaling pathway

Organism: Danio rerio
Source: Gene Ontology annotations
Aspect: biological process
Evidence codes: IGI genetic interaction

Any process that modulates the frequency, rate or extent of vascular endothelial growth factor signaling pathway.

Genes annotated directly (1):
- cad (carbamoyl-phosphate synthetase 2, aspartate transcarbamylase, and dihydroorotase): acts upstream of or within, IGI with ZFIN:ZDB-GENO-150506-3, ZFIN:ZDB-MRPHLNO-051212-2 PMID:25294789

Further genes annotated to more specific terms (2):
gdf6a, cemip2

Identifier: GO:1900746
Synonyms: regulation of vascular endothelial growth factor signalling pathway; regulation of VEGF signaling; regulation of VEGF-activated signaling pathway
Parent terms: is a regulation of signal transduction; is a regulation of cellular response to vascular endothelial growth factor stimulus
Regulates: regulates vascular endothelial growth factor signaling pathway
Child terms with annotated genes: negative regulation of vascular endothelial growth factor signaling pathway (1); positive regulation of vascular endothelial growth factor signaling pathway (1)
